Organism: Caenorhabditis elegans
Source: Gene Ontology annotations
Aspect: biological process
Evidence codes: IBA biological aspect of ancestor

Genes annotated directly (2):
- tyra-2 (Tyramine receptor tyra-2): involved in, IBA
- ser-2 (G-protein coupled receptors family 1 profile domain-containing protein;Tyramine receptor Ser-2): involved in, IBA

GO term: adenylate cyclase-inhibiting adrenergic receptor signaling pathway
An adenylate cyclase-inhibiting G protein-coupled receptor signaling pathway initiated by a ligand binding to an adrenergic receptor, and ending with the regulation of a downstream cellular process.
Identifier: GO:0071881
Synonyms: adrenergic receptor, adenylate cyclase inhibiting pathway; adrenergic receptor, adenylyl cyclase inhibiting pathway
Parent terms: is a adenylate cyclase-inhibiting G protein-coupled receptor signaling pathway; is a adrenergic receptor signaling pathway
